# GO0006836 neurotransmitter transport

Organism: Homo sapiens
Source: miEAA, miRWalk GO mature

microRNAs (15):
hsa-miR-100-5p, hsa-miR-103a-3p, hsa-miR-125b-5p, hsa-miR-16-5p, hsa-miR-186-5p, hsa-miR-196b-5p, hsa-miR-222-3p, hsa-miR-23a-3p, hsa-miR-23b-3p, hsa-miR-26b-5p, hsa-miR-330-5p, hsa-miR-335-5p, hsa-miR-34a-5p, hsa-miR-375-3p, hsa-miR-92a-3p
